GO term: GUG codon-amino acid adaptor activity
Species: Candida dubliniensis CD36
Database: Gene Ontology annotations
Description: A triplet codon-amino acid adaptor activity that recognizes a GUG codon.
Identifier: GO:0033452
Synonyms: GTG codon-amino acid adaptor activity
Parent terms: is a triplet codon-amino acid adaptor activity
Aspect: molecular function
Evidence codes: ISM sequence model

Genes annotated directly (1):
- tV(CAC)1: enables, ISM PMID:9023104
